# Imaginal disc growth factors (IDGF)

Organism: Drosophila melanogaster
Source: FlyBase gene groups

Members (6):
Idgf2, Idgf6, Idgf4, Idgf3, Idgf1, Idgf5

Identifier: FBgg0000514
Parent terms: subgroup of Pseudoenzymes (PSENZ); subgroup of Glycoside hydrolase family 18 (GH18)
